# potassium ion import (GO:0010107)

Organism: Drosophila melanogaster
Source: FlyEnrichr library GO Biological Process 2018
Set type: genes annotated to a Gene Ontology biological process

Genes (16):
- Ncc69 (sodium chloride cotransporter 69)
- Irk3 (Inwardly rectifying potassium channel 3)
- CG10413 (uncharacterized protein)
- Irk1 (Inwardly rectifying potassium channel 1)
- nrv3 (nervana 3)
- CG33310 (uncharacterized protein)
- CG11703 (uncharacterized protein)
- nrv1 (nervana 1)
- CG5250 (uncharacterized protein)
- JYalpha (JYalpha)
- Irk2 (Inwardly rectifying potassium channel 2)
- kcc (kazachoc)
- NKCC (sodium potassium chloride cotransporter)
- nrv2 (nervana 2)
- CG12773 (uncharacterized protein)
- Atpalpha (Na pump alpha subunit)
